Organism: Homo sapiens
Source: Harmonizome dataset Pathway Commons Protein-Protein Interactions
Set type: interacting protein
Association: protein-protein associations from low-throughput or high-throughput protein-protein interaction data
Measurement: association by data aggregation

Genes (147):
F7, GFAP, RANBP2, SACS, FN1, EXOC6, F2, CAMTA1, TSC22D1, PPBP, KRT10, KRT5, KRT14, CRB1, PALB2, CFD, OBSL1, AHSG, MYH1, KRT6B, MYH11, TTN, KRT9, SLC1A5, CFH,
CEP44, MYH8, DGKG, HPX, MYO3A, HSP90AB1, NCOA3, APOE, MYH14, ATM, ADRA1B, LAT, OR2T6, ITGB5, MYH13, ITGA2, NPHS1, CFB, ALB, RESF1, MYL4, CDCP1, ZNF292, PRSS3, UBC,
PLA2G4F, APOC1, PEG3, ZNF232, RYR2, CDC45, CST3, MYH7B, KRT1, AP4E1, APOA2, SORBS3, KIAA0232, MYH6, MIA2, TTR, IGDCC4, TTPAL, THRAP3, SERPING1, PCDH1, ITIH1, SCN5A, GABBR1, AMPD3,
HP, RLF, PCED1B, TLN2, BBC3, QTRT2, MYH3, PDE4B, SPATA31A7, JARID2, OR8D2, DERL1, PLAG1, GSN, SLC25A13, DMD, AGA, SGO2, CHKB, SH3BP5, DCC, APOA1, MYH7, RANBP3, CLCA2,
MYH10, MYH4, KLK3, GARIN5B, CROT, APOA4, APOC3, SETX, APOC2, PRSS1, MYH9, OR3A2, TRAPPC11, MYH2, DDB1, ROCK2, GRAP2, TIAM1, PHC3, NLRC4, KCNMA1, KRT6A, CNOT1, IGKC, ST13,
DICER1, IGHG1, MYO3B, SLC9A8, HBA2, HSP90AA1, ROCK1, PF4V1, CABLES1, SLA2, DCD, FGA, GCN1, KRT16, SPAST, LDB3, GJC2, SCAF1, PDZRN4, CACNA1I, AP1M1, KRT13

Gene set: MYLK3
myosin light chain kinase 3. Phosphorylation of cardiac myosin heavy chains (see MYH7B, MIM 609928) and light chains (see MYL2, MIM 160781) by a kinase, such as MYLK3, potentiates the force and rate of cross-bridge recruitment in cardiac myocytes (Chan et al., 2008 [PubMed 18202317]).[supplied by OMIM, Jul 2008] (NCBI Entrez Gene Database, 91807)
Link: http://www.ncbi.nlm.nih.gov/gene/91807
